# NONMMUG017492

Organism: Mus musculus
Source: miEAA, NPInter mature

microRNAs (9):
mmu-miR-370-3p mmu-miR-31-5p mmu-miR-665-3p mmu-miR-296-5p mmu-miR-1193-3p mmu-miR-6370 mmu-miR-6901-5p mmu-miR-7220-3p mmu-miR-490-3p
